Organism: Caenorhabditis elegans
Source: Gene Ontology annotations
Aspect: cellular component
Evidence codes: IBA biological aspect of ancestor; ISS sequence or structural similarity

Genes annotated directly (2):
- spt-4 (Transcription elongation factor SPT4): part of, IBA
- spt-5 (Transcription elongation factor SPT5): part of, ISS; IBA

GO term: DSIF complex
A heterodimeric protein complex formed of Spt4 and Spt5 proteins which is expressed in eukaryotes from yeast to man. DSIF is an inhibitory elongation factor that promotes RNA polymerase II transcriptional pausing, but can also stimulate transcriptional elongation under certain conditions, and may play a role in RNA processing via its physical association with mRNA capping enzymes.
Identifier: GO:0032044
Synonyms: 5,6-Dichloro-1-beta-D-ribofuranosylbenzimidazole sensitivity inducing factor complex; DRB sensitivity inducing factor complex; Spt4-Spt5 complex; Spt5-Spt4 complex
Parent terms: is a transcription elongation factor complex
